16397240-Table1b
Homo sapiens, Harmonizome dataset GeneSigDB Published Gene Signatures

Study: PMID:16397240
Link: http://genesigdb.org/genesigdb/signaturedetail.jsp?signatureId=16397240-Table1b
Set type: PubMedID
Association: gene-PubMedID associations by PubMedID of publication reporting gene signature
Measurement: association by data aggregation

Genes (19):
BAK1, BLK, BUB3, CASP3, DCN, E2F5, ENG, ETV4, MYC, NPM1, NUCB1, RELA, SERPINE1, SP1, SRC, STAT5A, TIMP2, TIMP3, TP53
